# JUN 27471255 ChIP-Seq Chondrocytes Mouse Rib (part 1 of 2)

Organism: Mus musculus
Source: Enrichr library ChEA 2022
Set type: target genes near binding peaks of a transcription factor in ChIP experiments
Resource: https://maayanlab.cloud/chea3/

Genes (4145):
Aaas, Aadat, Aar2, Aars2, Aarsd1, Aasdh, Aatf, Abca1, Abca2, Abca3, Abcb6, Abcb7, Abcb9, Abcc4, Abcd2, Abcd4, Abce1, Abcg2, Abcg4, Abhd1, Abhd10, Abhd11, Abhd13, Abhd14b, Abhd15,
Abhd16a, Abhd17a, Abhd4, Abi2, Abi3bp, Abitram, Abl2, Ablim1, Abt1, Acaa2, Acad8, Acad9, Acadl, Acadsb, Acadvl, Acbd7, Acer2, Acin1, Ackr3, Aco1, Aco2, Acot1, Acot12, Acot13, Acot2,
Acot6, Acot8, Acot9, Acox2, Acp1, Acp6, Acsf3, Acsl1, Actn2, Actr10, Actr1b, Actr6, Actr8, Acvr2a, Adam10, Adam17, Adam19, Adamts10, Adamtsl4, Adarb1, Adat1, Adat3, Adck1, Adck2, Adcy3,
Adcy7, Adcy9, Adgrl2, Adh5, Adhfe1, Adipor1, Adk, Adm, Adnp, Adprh, Adprm, Adrb1, Aen, Afap1l2, Aff2, Afg3l2, Afmid, Aga, Agap1, Agbl5, Agfg1, Agfg2, Aggf1, Agk, Agl,
Agpat1, Agpat2, Agtpbp1, Agtrap, Aifm1, Aip, Ak1, Ak2, Ak3, Ak4, Ak5, Ak8, Akain1, Akap1, Akap10, Akap11, Akap13, Akap8, Akirin1, Akr1a1, Akt3, Alad, Aldh1a2, Aldh1a3, Aldh1b1,
Aldh4a1, Aldh6a1, Aldh9a1, Aldoc, Alg11, Alg12, Alg3, Alg9, Alkbh2, Alkbh3, Alkbh5, Alkbh6, Alkbh8, Alms1, Ambra1, Amer1, Ammecr1l, Amn1, Ampd2, Ampd3, Amz1, Angel1, Angptl4, Ank1, Ank2,
Ank3, Ankef1, Ankib1, Ankra2, Ankrd11, Ankrd17, Ankrd26, Ankrd29, Ankrd37, Ankrd42, Ankrd44, Ankrd46, Ankrd49, Ankrd54, Ankrd55, Ankrd60, Ankrd9, Anks3, Ankzf1, Ano8, Anxa1, Aopep, Ap1m1, Ap1s1, Ap1s2,
Ap2b1, Ap2m1, Ap3b1, Ap3m1, Ap3m2, Ap3s2, Ap4e1, Ap4m1, Ap4s1, Ap5b1, Ap5s1, Ap5z1, Apaf1, Apbb1, Apbb1ip, Apbb3, Apc, Apeh, Aplf, Apmap, Appbp2, Aptx, Aqr, Arb2a, Arcn1,
Arf1, Arf4, Arfgap2, Arfgap3, Arfgef1, Arfgef2, Arfgef3, Arfip2, Por, Arg2, Arglu1, Arhgap1, Arhgap12, Arhgap21, Arhgap22, Arhgap26, Arhgap29, Arhgap31, Arhgap33, Arhgap35, Arhgap39, Arhgap42, Arhgef1, Arhgef10l, Arhgef2, Arhgef25,
Arhgef28, Arhgef3, Arhgef7, Arid1a, Arid2, Arid3b, Arid5b, Arih2, Arl1, Arl14ep, Arl2bp, Arl3, Arl4d, Arl6, Arl5c, Arl6ip1, Arl6ip4, Arl6ip6, Arl8b, Armc1, Armc9, Armcx3, Armcx5, Armh3, Arpc2, Arpin,
Arpp19, Arrdc2, Arrdc3, Arsi, Arsj, Dok1, Arvcf, Asah2, Asap1, Asb13, Asb4, Asb8, Asph, Aspm, Asrgl1, Ass1, Atad2, Atad2b, Atat1, Ate1, Atf3, Atf6, Atf7ip, Atg13, Atg14,
Atg3, Atg4b, Atg4c, Atg4d, Atg5, Atg7, Atl1, Atl3, Atm, Atn1, Atoh8, Atox1, Atp10d, Atp11b, Atp13a1, Atp1a1, Atp1b2, Atp23, Atp2b4, Atp6v0b, Atp6v0c, Atp6v1a, Atp6v1b2, Atp6v1e2, Atp6v1f,
Atp6v1g2, Atp8b2, Atpaf1, Atrx, Rad54l, Atxn1l, Atxn2l, Aurkaip1, Aurkb, Avil, Azin2, B3galt4, B3gnt5, B4galnt3, B4galt2, B4galt4, B4galt6, B4gat1, B9d1, Babam1, Bach1, Bag1, Bag2, Bag3, Bahcc1, Baiap2,
Bambi, Banf1, Bax, Baz1a, Bbs1, Bbs10, Bbs9, Bbx, Bcar1, Bcar3, Bcas2, Bcas3, Bcat1, Bcat2, Bckdha, Bcl2l1, Bcl2l11, Bcl2l12, Bcl2l13, Bcl6, Bcl9, Bcl9l, Bco2, Bcs1l, Bdp1,
Becn1, Bend3, Bend5, Bgn, Bicd2, Bicdl1, Bicral, Bin3, Bivm, Bloc1s2, Bloc1s3, Bloc1s4, Bloc1s5, Bloc1s6, Blvra, Blvrb, Bmf, Bmp5, Bmp6, Bmp7, Bmp8a, Bmper, Bmpr1b, Bms1, Bnip1,
Bnip2, Bnip3l, Bok, Bola3, Boll, Borcs7, Bpgm, Brat1, Brd1, Brd4, Brd7, Brf2, Brip1, Brix1, Brsk2, Brwd1, Bscl2, Bsdc1, Bsg, Btaf1, Btbd10, Btbd7, Btd, Btf3l4, Btg1,
Btrc, Bub1, Bub1b, Bub3, Bud13, Bysl, Bzw1, C1d, C1ql3, C1qtnf5, C2cd3, C2cd4a, C2cd4b, C8g, Caap1, Cab39, Cab39l, Cabin1, Cables1, Cabyr, Cacybp, Cad, Cadm1, Cadps2, Calcoco1,
Calcrl, Calm1, Calml3, Calml4, Calu, Camk2n2, Camkmt, Camta1, Capg, Capn1, Capn7, Capns1, Capza1, Capza2, Card10, Card19, Cask, Casp3, Casp9, Cast, Casz1, Cat, Catip, Cav1, Cbfa2t2,
Cbll1, Cbr3, Cbr4, Cbx3, Cbx4, Cbx6, Cbx8, Cc2d2a, Ccdc107, Ccdc137, Ccdc142, Ccdc15, Ccdc150, Ccdc157, Ccdc186, Ccdc22, Ccdc24, Ccdc34, Ccdc39, Ccdc50, Ccdc57, Ccdc60, Ccdc66, Ccdc71, Ccdc74a,
Ccdc77, Ccdc8, Ccdc85c, Ccdc86, Ccdc92, Ccdc97, Ccn3, Ccnb2, Ccnc, Ccnd2, Ccndbp1, Ccnf, Ccng1, Ccnh, Ccnk, Ccnl1, Ccno, Ccnt2, Ccny, Ccpg1, Ccs, Ccser2, Cct2, Cct4, Ccz1,
Cd151, Cd164, Cd300lb, Cd320, Cd38, Cd7, Cd81, Cda, Cdc123, Cdc14b, Cdc16, Cdc20, Cdc37, Cdc42, Cdc42bpb, Cdc7, Cdca2, Cdca7, Cdca7l, Cdca8, Cdh13, Cdk1, Cdk10, Cdk16, Cdk4,
Cdk6, Cdk7, Cdkal1, Cdkl2, Cdkl3, Cdkn1b, Cdkn2aip, Cdkn2c, Cdnf, Cdo1, Cdr2, Cdr2l, Cds2, Cdv3, Cdyl2, Cebpd, Cebpz, Celf1, Celf3, Cemip, Cenpa, Cenpe, Cenpf, Cenps, Cenpt,
Cenpw, Cep112, Cep128, Cep152, Cep164, Cep170b, Cep192, Cep250, Cep295nl, Cep350, Cep41, Cep55, Cep68, Cep78, Cep85, Cep97, Cept1, Cetn2, Cfap184, Cfap298, Cfap299, Cfap36, Cfap53, Cfap61, Cfap69,
Cfdp1, Cfl2, Cflar, Cftr, Cggbp1, Chad, Chaf1a, Chaf1b, Champ1, Chchd4, Chchd7, Chd1l, Chd4, Chd6, Chd9, Chdh, Chek2, Chfr, Chkb, Chmp1b, Chmp3, Chpf, Chpf2, Chrd, Chrnb1,
Chst12, Chst14, Chst15, Chst2, Chsy1, Chtf8, Ciao1, Ciao2b, Ciao3, Ciapin1, Cib1, Cideb, Cimap1c, Cinp, Cipc, Cisd2, Ciz1, Ckap2l, Ckap5, Clasp2, Clasrp, Clba1, Clcc1, Clcf1, Clcn3,
Clcn4, Clcn5, Clec16a, Clec18a, Clec3a, Clhc1, Clic1, Clk2, Clk4, Cln8, Clpp, Clpx, Clstn3, Cltb, Cluh, Clybl, Cmc2, Cmklr1, Cmss1, Cmtm6, Cmtm7, Cmya5, Cnbd2, Cnn3, Cnot12,
Cnot2, Cnot3, Cnot6, Cnot6l, Cnpy2, Cnrip1, Cntln, Cntrob, Coa3, Coa6, Cog4, Cog6, Cog7, Col16a1, Col24a1, Col25a1, Col27a1, Col5a1, Col9a1, Colec12, Colgalt1, Commd1, Commd5, Commd6, Commd7,
Comp, Copb1, Cops2, Cops3, Cops4, Cops5, Cops6, Cops7a, Cops7b, Cops9, Copz1, Coq2, Coq3, Coq4, Coq5, Coq7, Coq8b, Corin, Coro7, Cotl1, Cox15, Cox19, Cox4i1, Cox5a, Cox6a1,
Cox6b1, Cox7a1, Cox7a2, Cox7c, Cp, Cpa6, Cpap, Cpe, Cpeb4, Cplane1, Cplane2, Cpm, Cpne1, Cpped1, Cpq, Cpsf1, Cpsf4l, Cradd, Crbn, Creb3l1, Crebl2, Crebrf, Creg1, Crim1, Cript,
Crispld2, Crlf3, Crls1, Crot, Crppa, Crtac1, Crtc1, Crtc2, Cry1, Cryba2, Cryl1, Cs, Csf1r, Csgalnact1, Csnk1e, Csnk1g1, Csnk1g2, Csnk1g3, Csnk2b, Cspg4, Csrnp2, Csrp1, Csrp2, Cst3, Cstb,
Cstf2, Ctc1, Ctdp1, Ctdsp2, Ctdspl2, Ctf1, Cth, Ctif, Ctnnal1, Ctnnbip1, Ctnnbl1, Ctr9, Ctsb, Ctsl, Ctso, Cttnbp2nl, Ctu2, Ctxn1, Cuedc1, Cuedc2, Cul2, Cul7, Cux1, Cwc25, Cwf19l2,
Cx3cl1, Cxadr, Cxcl14, Cxcl16, Cxcl17, Cxxc5, Cyb561a3, Cyb561d1, Cyb561d2, Cyb5a, Cyb5b, Cyb5r2, Cyb5r4, Cyba, Cybc1, Cyp26b1, Cyp2u1, Cyth2, Czib, D2hgdh, Daam1, Daam2, Dab2, Dach2, Dact1,
Dact3, Dalrd3, Dand5, Dapk1, Daw1, Daxx, Dazap2, Dbf4, Dbp, Dcaf1, Dcaf11, Dcaf12l1, Dcaf12l2, Dcaf15, Dcaf17, Dcaf8, Dclk1, Dclre1b, Dcn, Dcp1a, Dcp1b, Dctn1, Dctn2, Dctn4, Dctn6,
Dcun1d1, Dcun1d4, Dcun1d5, Ddah2, Ddb1, Ddb2, Ddit4, Ddost, Ddt, Ddx1, Ddx10, Ddx19a, Ddx20, Ddx23, Ddx24, Ddx27, Ddx39b, Ddx49, Ddx5, Ddx50, Ddx54, Ddx55, Ddx59, Deaf1, Def8,
Dennd2a, Dennd4c, Dennd6a, Dennd6b, Depdc1b, Depdc7, Deptor, Dera, Derl2, Derl3, Dffa, Dffb, Dgat2, Dgka, Dgkd, Dhodh, Dhps, Dhrs3, Dhrs4, Dhrs7b, Dhx15, Dhx30, Dhx34, Dhx36, Dhx38,
Dhx40, Dhx9, Diablo, Dido1, Dimt1, Dip2b, Dip2c, Dis3, Dis3l2, Dlec1, Dlg1, Dlk2, Dlst, Dmac1, Dmac2, Dmap1, Dmrta1, Dmtf1, Dmtn, Dmxl2, Dnaaf3, Dnaaf5, Dnah2, Dnaja2, Dnajb12,
Dnajb14, Dnajb4, Dnajb5, Dnajb6, Dnajc11, Dnajc12, Dnajc13, Dnajc15, Dnajc27, Dnajc5, Dnajc8, Dnase1l1, Dnm1, Dnm2, Dnmbp, Dnmt3a, Dnmt3b, Dnpep, Dnttip1, Doc2b, Dock1, Dock11, Dock4, Dock7, Dock9,
Dok4, Dolk, Dop1b, Dot1l, Dpagt1, Dpcd, Dph2, Dph3, Dph6, Dph7, Dpp9, Dpy30, Dr1, Dram1, Drap1, Drc2, Dsel, Dsn1, Dst, Dtl, Dtna, Dtnb, Dtwd1, Dtx3, Dtx3l,
Dtx4, Dtymk, Dus1l, Dus4l, Dusp10, Dusp11, Dusp23, Dusp7, Dut, Dvl1, Dvl2, Dvl3, Dxo, Dync1li1, Dync1li2, Dync2li1, Dynll1, Dynll2, Dyrk2, E2f3, E2f4, E2f5, E2f7, E2f8, E4f1,
Eaf2, Ebf4, Ebna1bp2, Ecd, Echdc1, Eci2, Ecm1, Ecrg4, Ecsit, Ect2, Eda, Edc3, Edem1, Edil3, Eef1akmt1, Eef1akmt2, Eef1e1, Eef2, Eef2k, Eefsec, Eeig1, Eeig2, Efcab12, Efemp1, Efhc1,
Efhd2, Efna1, Efnb3, Efs, Egln2, Egr2, Ehbp1, Ehd2, Ehd3, Ehmt2, Ei24, Eid1, Eid2, Eif2b1, Eif2b2, Eif2d, Eif3c, Eif3d, Eif3f, Eif3h, Eif3k, Eif3m, Eif4a2, Eif4e2, Eif4ebp3,
Eif4enif1, Eif4g1, Eif4g3, Eif4h, Eif5a, Eipr1, Elac2, Elavl1, Elavl2, Elf1, Elf2, Elf4, Elmo1, Eloa, Elovl2, Elovl5, Elovl7, Elp2, Elp3, Elp4, Elp5, Emc1, Emc10, Emc2, Emc3,
Emc4, Emd, Eme1, Eme2, Emg1, Emilin2, Eml1, Eml4, Emp1, Enah, Enc1, Endog, Endov, Engase, Enkd1, Enox1, Enpp4, Enpp5, Ensa, Entpd1, Entpd4, Entpd5, Entpd6, Eogt, Ep400,
Hlf, Epb41, Nbl1, Epb41l2, Epb41l4a, Epb41l4b, Epc2, Epg5, Epha2, Epha5, Ephb3, Ephb4, Epm2a, Epm2aip1, Eps8, Epo, Eral1, Erbb2, Ercc5, Ercc6l, Ercc6l2, Erfe, Ergic1, Erh, Eri1,
Eri2, Erlin1, Erlin2, Erp44, Errfi1, Esco1, Esco2, Esd, Esf1, Espn, Esr1, Etaa1, Etfa, Etfb, Etfdh, Etnk2, Etv3, Etv4, Etv5, Etv6, Evc, Evl, Exd1, Exo1, Exoc2,
Exoc4, Exoc5, Exoc8, Exosc1, Exosc3, Exosc7, Exosc9, Ext1, Ext2, Extl1, Extl3, Eya2, Ezh1, Ezh2, Ezr, Faap100, Fabp3, Fads3, Faf2, Fahd1, Fahd2a, Fam107b, Fam110a, Fam110b, Fam111a,
Fam117a, Fam117b, Fam120b, Fam133b, Fam13b, Fam13c, Fam151b, Fam161a, Fam161b, Fam167a, Fam168a, Fam171a1, Fam171b, Fam180a, Fam185a, Fam199x, Fam219a, Fam219b, Fam220a, Fam221a, Fam227a, Fam229a, Fam229b, Fam234b, Fam3a,
Fam43a, Fam53b, Fam53c, Fam81a, Fam89a, Fam89b, Fam91a1, Fam98b, Fam98c, Fan1, Fanci, Fancm, Farp1, Farsa, Fastkd2, Fastkd3, Fau, Faxc, Fbh1, Fbl, Fbln7, Fbn1, Fbrsl1, Fbxl12, Fbxl16,
Fbxl18, Fbxl20, Fbxo10, Fbxo25, Fbxo28, Fbxo33, Fbxo34, Fbxo38, Fbxo4, Fbxo43, Fbxo47, Fbxo6, Fbxo7, Fbxo9, Fbxw2, Fbxw8, Fcf1, Fcgrt, Fer, Fgd1, Fgd4, Fgf18, Fggy, Fgl2, Fhdc1,
Fhit, Fhl2, Fhod3, Fibin, Fis1, Fjx1, Fkbp10, Fkbp1a, Fkbp4, Flad1, Flii, Flnb, Flrt3, Flvcr1, Fn1, Fn3k, Fnbp1, Fndc1, Fndc11, Fndc3a, Fndc4, Fnip1, Fntb, Focad, Fos,
Fosb, Fosl2, Foxa2, Foxc2, Foxd1, Foxd2, Foxf1, Foxj1, Foxk1, Foxl2, Foxn3, Foxp2, Foxp4, Foxred1, Foxred2, Fpgs, Fra10ac1, Frg1, Frmd4a, Frmd4b, Frmd6, Frs2, Fry, Fryl, Frzb,
Fscn1, Fsd1l, Fsip1, Fstl1, Fstl5, Fubp3, Fundc1, Furin, Fus, Fxyd5, Fyn, Fzd2, Fzd7, Fzd9, G3bp1, G6pc3, Gaa, Gabarapl1, Gabpa, Gabpb2, Gadd45a, Gadd45b, Gadd45g, Galc, Gale,
Galk2, Galns, Galnt1, Galnt10, Galnt11, Galnt18, Galnt4, Ganab, Garem1, Gas2l1, Gata6, Gatad2a, Gatc, Gbe1, Gbf1, Gca, Gcat, Gclc, Gclm, Gcn1, Gcnt1, Gcsh, Gde1, Gdf15, Gdf5,
Gdpd5, Gem, Gemin4, Gemin6, Get4, Gfer, Gfm1, Gfod1, Gfod2, Gga1, Ggct, Ggcx, Ggnbp2, Galt, Ghitm, Gimap6, Gins1, Git2, Gja1, Gk5, Glcci1, Gli2, Glipr2, Glis3, Glrx3,
Gls, Glt8d2, Glyr1, Cycs, Gmcl1, Gmip, Gmppa, Gmppb, Gmpr, Gmps, Gna11, Gna14, Gnai3, Gnb1, Gnb1l, Gnb4, Gne, Gng10, Gng8, Gnl1, Gnl2, Gnl3l, Gnpda1, Gnpda2, Gnptab,
Gns, Golph3, Gosr2, Got1, Gpalpp1, Gpat3, Gpatch1, Gpatch2l, Gpatch4, Gpbp1l1, Gpc1, Gpc5, Gpd2, Gper1, Gpkow, Gpn1, Gpn3, Gpnmb, Gpr107, Gpr137, Gpr137c, Gpr146, Gpr19, Gpr27, Gpr3,
Gpr68, Gpr75, Gpr88, Gprc5c, Gpsm1, Gpx1, Gramd1b, Gramd4, Grhl1, Grina, Grip1, Grk2, Grpel1, Grsf1, Grwd1, Gsc, Gse1, Gsg1, Gsk3a, Gskip, Gsn, Gspt2, Gstp1, Gstz1, Gtf2a2,
Gtf2b, Gtf2e1, Gtf2f2, Gtf2h2, Gtf2h5, Gtf2ird2, Gtf3a, Gtf3c1, Gtf3c2, Gtf3c3, Gtf3c4, Gtpbp1, Gtpbp10, Gtpbp8, Gucd1, Guf1, Gulp1, Gusb, Gxylt1, Gzf1, H2ac20, H2ac21, H2bc18, H2bc6, H2bc9,
H3c1, H4c3, H4c4, H4c6, H4c8, Hacl2, Hadha, Hagh, Has1, Has3, Hat1, Haus2, Haus3, Haus5, Hax1, Hbp1, Hcar2, Hccs, Hcfc1r1, Hcrtr1, Hdac7, Hddc3, Hdgfl2, Hdhd2, Hdlbp,
Heatr1, Heatr3, Hemk1, Herc2, Herc3, Herc6, Hes1, Hey2, Hgsnat, Hhip, Hibadh, Hic2, Hif1a, Hilpda, Hint2, Hint3, Hirip3, Hivep3, Hk1, Hk2, Hlcs, Hltf, Hmbox1, Hmces, Hmgb1,
Hmgn1, Hmgn3, Hmgn5, Hnrnpa0, Hnrnpa2b1, Hnrnpa3, Hnrnpc, Hnrnph1, Hnrnpll, Hnrnpr, Cpd, Homez, Hook2, Hoxa1, Hoxc11, Hoxd13, Hoxd8, Hpdl, Hpf1, Hps1, Hs3st1, Hs3st3b1, Hsd17b4, Hsdl1, Hsf1,
Hsf4, Hsp90ab1, Hsp90b1, Hspa12a, Hspa13, Hspa5, Hspa8, Hspb8, Hspg2, Hsph1, Htatsf1, Htra2, Htra4, Htt, Hus1, Hyal1, Hyal2, Hydin, Hyi, Hypk, Iars2, Ibtk, Ica1l, Ice2, Icmt,
Id1, Idh3a, Idh3b, Ido2, Idua, Ier3, Ier5, Ier5l, Ifi27, Ifi35, Ifitm2, Ifrd1, Ifrd2, Ift172, Ift20, Ift25, Ift52, Ift74, Ift80, Ift81, Igf2, Imp3, Igfbp7, Igsf3, Ikbkb,
Il11, Il13ra1, Il17rc, Il18, Il1r1, Il6, Impa1, Impact, Ing5, Inip, Ino80c, Ino80d, Inpp1, Inpp5a, Inpp5f, Rif1, Insr, Ints1, Ints11, Ints13, Ints14, Ints2, Ints3, Ints4, Ints5,
Ints6, Ints6l, Ints9, Intu, Ip6k1, Ipo11, Ipo13, Iqcc, Iqch, Iqgap2, Iqsec1, Irak1, Irak1bp1, Irak2, Irak4, Irf2bpl, Irf7, Irgq, Iscu, Isg20, Isl2, Isoc1, Itfg2, Itga10, Itga3,
Itgav, Itgb1, Itgb1bp1, Itm2a, Itpk1, Itpr1, Itpr2, Itpr3, Itprip, Ivd, Ivns1abp, Jade1, Jade2, Jagn1, Jak1, Jam3, Jarid2, Jmjd8, Josd1, Josd2, Jph1, Jpt1, Jpt2, Jrk, Jtb,
Jup, Kank1, Kansl1, Kansl1l, Kansl3, Kat2b, Kat5, Kat6a, Kat6b, Kat8, Kazn, Kbtbd2, Kbtbd3, Kbtbd6, Kbtbd7, Kbtbd8, Kcna6, Kcnab3, Kcnc4, Kcng3, Kcnk1, Kcnk13, Kcnk5, Kctd12, Kctd13,
Kctd20, Kctd5, Kctd6, Kctd7, Kctd8, Kdelr1, Kdelr3, Kdm1b, Kdm3a, Kdm4a, Kdm4c, Kdm5b, Kdm5c, Kdm6a, Kdm8, Khdc4, Khnyn, Kif13b, Kif16b, Kif1b, Kif20a, Kif20b, Mpp1, Kif23, Kif24, Kif2a,
Kif2c, Kif3c, Kif5c, Kif6, Kif9, Kifc3, Kirrel3, Kiz, Klf13, Klf15, Klf3, Klhdc2, Klhdc4, Klhdc8b, Klhl11, Klhl13, Klhl17, Klhl18, Klhl2, Klhl24, Klhl25, Klhl40, Mafa, Kmt2b, Knl1,
Kntc1, Kpna2, Kpna3, Kpnb1, Kptn, Krr1, Krtcap2, Ksr1, Kti12, Ktn1, Kxd1, Kyat3, L2hgdh, L3mbtl2, Lacc1, Lactb, Lag3, Lamb2, Lamp1, Lamp2, Lamtor3, Lamtor4, Large1, Large2, Larp1,
Larp1b, Larp7, Lars2, Lats2, Lbh, Lca5, Lca5l, Lce3c, Lclat1, Lcmt1, Lcorl, Lctl, Ldha, Ldlr, Ldlrad2, Ldlrap1, Lemd3, Leng1, Leo1, Leprotl1, Letm2, Lgals3bp, Lgr5, Lgr6, Lhpp,
Lhx2, Lif, Lima1, Limch1, Limk2, Lims2, Lin37, Lin52, Lin54, Lin7c, Tgs1, Lins1, Lipg, Lman2, Lmcd1, Lmnb2, Lmo4, Lmo7, Lmod3, Lonp1, Lonp2, Loxl1, Loxl2, Lpar1, Lpar3,
Lpcat3, Lpgat1, Lpin1, Lpl, Lrba, Lrch1, Lrguk, Lrp11, Lrp5, Lrp6, Lrr1, Lrrc14, Lrrc15, Lrrc17, Lrrc46, Lrrc47, Lrrc51, Lrrc56, Lrrc61, Lrrc73, Lrrc74b, Lrrc75b, Lrriq1, Lrrk1, Lrrk2,
Lrwd1, Lsamp, Lsg1, Lsm11, Lsm12, Lsm14b, Lsm3, Lsm5, Lsm7, Lss, Ltbr, Ltv1, Luc7l2, Luc7l3, Lypla2, Lyrm1, Lyrm7, Lyst, Lztfl1, Fez1, Macf1, Macrod2, Macroh2a1, Mad2l1, Mad2l1bp,
Madd, Maf, Mafb, Mafk, Mageb3, Magee1, Magel2, Magi1, Magoh, Magohb, Maip1, Mak16, Malt1, Maml1, Maml3, Man1c1, Man2b2, Manbal, Map10, Map1a, Map1b, Map1lc3a, Map1s, Map2k1, Map2k4,
Map2k7, Map3k14, Map3k2, Map3k20, Map3k6, Map3k7, Map3k8, Map3k9, Map4k4, Map7, Map7d1, Map9, Mapk14, Mapk6, Mapk7, Mapk8, Mapk9, Mapkap1, Mapre1, Mapre2, Ebf3, Marcks, Mat2a, Matn3, Matr3,
Mau2, Maz, Mb21d2, Mbd1, Pcm1, Mbd2, Mbd4, Mbd6, Mblac1, Mbnl1, Mbnl3, Mboat7, Mbtd1, Mbtps1, Mc4r, Mcat, Mccc2, Mcf2l, Mcfd2, Mcm10, Mcm5, Mcm9, Mcmbp, Mcoln2, Mcrs1, Mcts1,
Mcts2, Mdfi, Mdm4, Mdn1, Mdp1, Mea1, Meaf6, Meak7, Med1, Med12, Med12l, Med16, Med25, Med26, Med27, Med28, Med29, Med31, Med9, Mef2c, Megf9, Meig1, Meiob, Meis2, Met,
Metap1d, Mettl1, Mettl15, Mettl16, Mettl18, Mettl22, Mettl25, Mettl4, Mettl5, Mettl9, Mfap3l, Mff, Mfn2, Mfsd1, Mfsd11, Mfsd2a, Mfsd2b, Mfsd8, Mga, Mgat4a, Mgp, Mib1, Mib2, Mical3, Micall1,
Micall2, Micos10, Micu1, Mid1, Mid2, Mief1, Mien1, Mier2, Mier3, Mif4gd, Milr1, Mindy1, Minpp1, Mipep, Mis18a, Mitf, Mkks, Mknk2, Mkrn1, Mkrn3, Mks1, Mkx, Mlh1, Mlph, Mlst8,
Mlxip, Mmab, Mmgt1, Mme, Mmp28, Mms22l, Mnat1, Mnd1, Mnmip1, Mob1b, Mob2, Mob3b, Mob3c, Mocs1, Mocs2, Mogat1, Mogat2, Mon1b, Morf4l1, Morf4l2, Morn2, Morn4, Mospd1, Mospd3, Mpc1,
Mpc2, Mpg, Mphosph10, Mphosph8, Mplkip, Mppe1, Mpped2, Mpst, Mreg, Mri1, Mrm1, Mrm3, Mrnip, Mroh8, Mrpl10, Mrpl13, Mrpl15, Mrpl19, Mrpl2, Mrpl20, Mrpl23, Mrpl24, Mrpl28, Mrpl3, Mrpl33,
Mrpl36, Mrpl37, Mrpl42, Mrpl46, Mrpl50, Mrpl51, Mrpl54, Mrpl55, Mrpl58, Mrps15, Mrps16, Mrps17, Mrps24, Mrps30, Mrps31, Mrps33, Mrps35, Mrps6, Mrps7, Mrtfb, Msh2, Msh3, Msh5, Msh6, Msl3,
Msmo1, Msn, Msra, Msrb3, Msx1, Msx2, Mta1, Mta2, Psap, Mtcl1, Mtcp1, Mterf4, Mtf1, Mtfr1l, Mtg2, Mthfd2l, Mthfsd, Mtif2, Mtln, Mtmr4, Mtmr9, Mto1, Mtor, Mtpap, Mtrex

Study: PMID:27471255
